Transcription factor: TCF7L2 (transcription factor 7 like 2) (part 6 of 6)
Species: Homo sapiens
Database: UniBind robust binding sites
Method: ChIP-seq peaks with a well-placed motif match, within 1000 bases of a transcription start site; from most of the collection's experiments

Genes with a site, most supported first, continued:
KPNA1, LOC107984000, SLC49A4, SEC22A, LOC124906346, ZNF148, ENSG00000289324, ALG1L1P, LOC124909425, SLC41A3-AS1, LOC124909426, KLF15, ZXDC, MIR7976, PODXL2, ENSG00000285600, ENSG00000244300, ISY1, ISY1-RAB43, ENSG00000288996, HMCES, AC137695.3, H1-10, ENSG00000206417, RPL32P3,
MBD4, IFT122, LOC124906340, TMCC1-DT, AC097105.1, ATP2C1, ENSG00000250129, NUDT16, DNAJC13, BFSP2-AS1, RYK, RNU6-1174P, PPP2R3A, MSL2, DZIP1L, NME9, PIK3CB, ENSG00000242244, COPB2, COPB2-DT, SPSB4, ENSG00000249540, LRRC78P, ATR, PLS1,
PCOLCE2, U2SURP, U2SURP-AS1, ENSG00000244493, SLC9A9, ENSG00000279320, PLSCR5, ZIC1, AGTR1, HPS3, CP, ENSG00000240216, TM4SF1, TM4SF1-AS1, COMMD2, PFN2, LINC01998, ENSG00000244541, ENSG00000278234, TSC22D2, SELENOT, SIAH2, ENSG00000289005, LOC124909446, CLRN1,
GPR171, P2RY14, GPR87, AADACP1, ENSG00000289315, LOC105374171, STRIT1, SLC33A1, ENSG00000284952, LOC105374174, LINC02029, AC092944.1, VEPH1, AC080013.3, AC112770.1, ENSG00000241636, ENSG00000206120, RNU2-20P, MYNN, GPR160, ENSG00000289233, TNIK, LOC102724479, ENSG00000279673, NCEH1,
AC108667.2, NLGN1-AS1, ENSG00000226779, PIK3CA-DT, PIK3CA, CCDC39-AS1, CCDC39, ENSG00000278026, ENSG00000241098, AC083801.2, AC092953.2, AP2M1, VWA5B2, ALG3, EEF1AKMT4, EEF1AKMT4-ECE2, FAM131A, CLCN2, LINC01840, C3orf70, MAP3K13, LIPH, NMRAL2P, ENSG00000226652, ENSG00000280270,
LPP, LPP-AS2, MIR944, P3H2, P3H2-AS1, IL1RAP, UTS2B, LINC02028, LINC02048, ENSG00000214145, CPN2, ATP13A3, ENSG00000233058, ENSG00000232873, ENSG00000231770, LSG1, XXYLT1, ENSG00000224614, ENSG00000260261, TFRC, PCYT1A, SMCO1, NAA50P2, AC092933.2, ENSG00000232065,
PAK2, NCBP2, NCBP2AS2, PIGZ, MELTF-AS1, MELTF, BDH1, FYTTD1, RPL35A, LMLN, ENSG00000226435, ENSG00000291192, ZNF721, ABCA11P, ATP5ME, MYL5, PCGF3, IDUA, ENSG00000273179, CTBP1, CTBP1-DT, FAM53A, SLBP, NSD2, NELFA,
NICOL1, FAM193A, AL121750.1, ENSG00000249673, NOP14, GRK4, HTT, HTT-AS, RGS12, ENSG00000248840, DOK7, FAM86EP, ENSG00000253917, STX18-IT1, ENSG00000280310, EVC, JAKMIP1, LOC128125818, WFS1, MAN2B2, MRFAP1L2, LINC02482, MRFAP1L1, GRPEL1, ENSG00000245468,
LOC389199, SH3TC1, HTRA3, ENSG00000258507, HMX1, LOC105378242, SLC2A9-AS1, WDR1, ZNF518B, ENSG00000287154, ENSG00000287778, ENSG00000250634, CPEB2-DT, CC2D2A, ZBED11, ENSG00000288606, FGFBP1, QDPR, PACRGL, ENSG00000250243, ADGRA3, ZCCHC4, AC105290.1, AC097480.1, ENSG00000276507,
PCDH7, AC097716.1, MTCYBP43, AC104071.1, ARAP2, RPL21P45, PGM2, ENSG00000248227, KLF3, ENSG00000231160, LIAS, RPL9, RNU7-11P, UBE2K, LINC02265, APBB2, LIMCH1, SLC30A9, GUF1, GNPDA2, OCIAD2, LNX1-AS2, ENSG00000272969, RNU6-197P, PPAT,
SRP72, ENSG00000289393, SPINK2, NOA1, LINC02380, LOC105377261, CENPC, STAP1, LOC100419046, LOC100422188, ODAM, ENAM-AS1, UTP3, MOB1B, MOB1B-AS1, GC, CXCL6, CXCL1, ENSG00000250339, MTHFD2L, AC093677.2, EREG, AREG, BTC, USO1,
SDAD1, CXCL9, STBD1, ENSG00000289515, CCNI, ENSG00000289496, ENSG00000289379, ANXA3, AC112253.1, PAQR3, ENSG00000249307, ENSG00000248448, SCD5, THAP9, THAP9-AS1, PLAC8, COQ2, HPSE, GPAT3, WDFY3, WDFY3-AS2, NUDT9, DMP1-AS1, PKD2, AC131944.1,
ENSG00000289034, ABCG2, PPM1K, PPM1K-DT, HERC5, CCSER1, ATOH1, ENSG00000249599, STPG2, ADH5, LOC100507053, EMCN, SLC39A8, AF213884.3, UBE2D3, CISD2, SLC9B2, CXXC4-AS1, LOC101929577, TBCK, AIMP1, RNU6-733P, HADH, CYP2U1-AS1, COL25A1,
COL25A1-DT, CASP6, ENSG00000250103, ENSG00000251312, LOC105377366, ENSG00000288685, NEUROG2-AS1, MIR302C, MIR302A, MIR302CHG, MIR302B, CAMK2D, LOC105377378, NDST4, NDST3, ENSG00000291201, FABP2, PRDM5, TNIP3, ANXA5, TRPC3, TRPC3-AS1, BLTP1, FGF2, ANKRD50,
FAT4, PLK4, AC078850.2, ENSG00000280352, ELF2, ENSG00000288785, ENSG00000178458, ENSG00000286320, ENSG00000290022, NOAZFP, LINC02432, GYPE, GYPB, GUSBP5, AC106871.1, KRT18P51, ENSG00000273621, RN7SKP235, C4orf51, ENSG00000279845, TMEM184C, ENSG00000251298, NR3C2, ENSG00000287292, RNU7-194P,
LRBA, RN7SL446P, TMEM131L, NPY2R, ENSG00000250538, GUCY1A1, ENSG00000280140, GASK1B, ETFDH, FSTL5, NPY1R, KLHL2, CPE, AC116634.1, DDX60L, AC080188.1, CBR4, ENSG00000251445, SH3RF1, ENSG00000289249, ENSG00000229204, LOC124900869, LINC02174, ENSG00000290017, LINC02268,
MIR4276, ENSG00000289520, AGA, LINC01098, ENSG00000251504, AC108169.1, MIR1305, WWC2-AS1, STOX2, AC074194.1, AC099343.2, ENSG00000271538, SNX25, UFSP2, CFAP96, CCDC110, ENSG00000249679, MTNR1A, ENSG00000272297, AC107050.1, ZFP42, TRIML2, RNU6-173P, LRRC14B, SLC9A3,
ENSG00000250385, LOC124900931, AC116351.2, NKD2, CLPTM1L, ENSG00000286388, ENSG00000188002, SDHAP3, ENSG00000288549, NDUFS6, MRPL36, ENSG00000250529, ICE1, ICE1-DT, NSUN2, SRD5A1, TENT4A, ENSG00000205976, LINC02226, MIR4458HG, AC091965.1, LOC100419318, ENSG00000280016, ANKRD33B, RPS23P5,
DNAH5, OTULIN, OTULIN-DT, ANKH, ENSG00000272057, LOC646012, H3P20, CDH18, ENSG00000248766, CDH12, PURPL, ENSG00000250984, CDH6, PDZD2, AC022447.6, ZFR, NPR3, ENSG00000251062, LOC124900637, TARS1, ENSG00000249572, TTC23L, TTC23L-AS1, IL7R, NADK2,
NIPBL, NIPBL-DT, ENSG00000248216, ENSG00000248461, EGFLAM-AS5, ENSG00000250629, AC114977.2, PRKAA1, ENSG00000288911, RPL37, GHR, AC008875.1, AC025171.5, ANXA2R-AS1, ENSG00000249888, ENSG00000261604, CCL28, ENSG00000248092, ENSG00000289056, ISL1, ISL1-DT, PELO-AS1, ITGA2, AC008966.2, GZMA,
CDC20B, MCIDAS, CCNO, RNA5SP184, MAP3K1, ENSG00000237705, MIER3, GPBP1, ENSG00000289152, PLK2, GAPT, DEPDC1B, ENSG00000287434, SMIM15, ENSG00000251279, LINC02057, LINC03152, IPO11, HTR1A, RNF180, RGS7BP, ADAMTS6, PPWD1, CENPK, TRIM23,
TRAPPC13, SHLD3, NLN, SGTB, ENSG00000269961, TILRLS, AC093248.1, SLC30A5, CCDC125, ENSG00000215006, LOC101928924, OCLN, BDP1, PTCD2, LOC340090, LINC02230, ENSG00000247993, FOXD1, ENSG00000251604, ENSG00000288883, LINC01332, ENSG00000271714, ENSG00000242198, RN7SL208P, S100Z,
WDR41, SCAMP1, SCAMP1-AS1, HOMER1, TENT2, THBS4, ENSG00000251675, SERINC5, ENSG00000288741, ZFYVE16, ENSG00000289317, ANKRD34B, ST13P12, XRCC4, TMEM167A, ENSG00000250156, CETN3, POLR3G, LYSMD3, ADGRV1, AC093281.2, ARRDC3, ENSG00000289274, ENSG00000278905, SLF1,
KIAA0825, AC025766.1, ENSG00000225165, RFESD, ELL2, AC104123.1, AC008592.2, LNPEP, AC009126.1, AC008522.1, CHD1, LOC100289230, ST8SIA4, ENSG00000289912, SLCO4C1, GIN1, PPIP5K2, AC024587.2, RN7SKP122, FER, EPB41L4A, APC, MCC, YTHDC2, PGGT1B,
AC008494.3, LOC105379130, FEM1C, TICAM2, ENSG00000249249, ATG12, AP3S1, DTWD2, SRFBP1, LOX, ZNF474, ENSG00000247311, ENSG00000249996, ENSG00000249112, AC109464.2, PHAX, PRRC1, FBN2, ISOC1, ENSG00000197536, ENSG00000283782, LINC02863, IRF1, IL4, LEAP2,
ENSG00000280104, UBE2B, ENSG00000273345, ENSG00000279469, XTBD1, LINC01843, ENSG00000280420, C5orf24, PCBD2, ENSG00000279799, ENSG00000164616, MYOT, PKD2L2, ENSG00000250159, FAM13B, ENSG00000246323, EGR1, ETF1, ENSG00000289155, HSPA9, CTNNA1, CTNNA1-AS1, ENSG00000280987, DNAJC18, ENSG00000249689,
ENSG00000250692, AC008438.2, IK, NDUFA2, MIR3655, VTRNA1-1, ENSG00000292256, VTRNA1-3, PCDHB1, PCDHB2, PCDHB1-AS1, TAF7, ENSG00000288095, PCDHGB2, PCDHGC3, PCDHGC4, ENSG00000228737, RELL2, HDAC3, ARAP3, ENSG00000289478, ENSG00000287726, RNF14, SPRY4, ARHGAP26,
MIR5197, RN7SL87P, RBM27, RBM27-POU4F3, ENSG00000288774, SPINK9, ENSG00000289430, PCYOX1L, ENSG00000253618, ENSG00000253865, RNU6-588P, RPS14, ENSG00000254333, NDST1, RBM22, DCTN4, IRGM, ZNF300, ANXA6, AC008641.1, GM2A, NMUR2, MFAP3, FAM114A2, SAP30L-AS1,
FAXDC2, MED7, AC091979.2, EBF1, LINC02202, AC134043.2, RNU4ATAC2P, TTC1, ENSG00000223908, PTTG1, ENSG00000224012, WWC1, RARS1, SPDL1, KCNIP1, KCNIP1-AS1, TLX3, ENSG00000275038, LINC01944, MIR5003, ERGIC1, ENSG00000253959, KIAA1191, FAF2, CDHR2,
UNC5A, UIMC1, ZNF346, NSD1, GRK6, PRR7, ENSG00000246334, FAM193B, ENSG00000272459, HNRNPAB, ENSG00000289390, RN7SKP70, RUFY1, MGAT4B, MRNIP, MRNIP-DT, TBC1D9B, RNF130, ENSG00000253480, RASGEF1C, ENSG00000280161, ENSG00000250222, TRIM7, AC008443.4, RACK1,
SNORD95, DUSP22, ENSG00000287265, ENSG00000289842, FOXQ1, MYLK4, SERPINB9, ENSG00000271361, ENSG00000288612, BPHL, TUBB2A, LINC02525, SLC22A23, LOC100507336, ENSG00000216657, PRP4K, AL138831.1, ENSG00000279368, AL031123.2, LOC105374901, RREB1, AL139095.5, SSR1, RIOK1, CAGE1,
BLOC1S5, BLOC1S5-TXNDC5, EEF1E1, ENSG00000265818, ENSG00000285216, SLC35B3, TFAP2A-AS2, LINC02522, TMEM14C, SYCP2L, ELOVL2, AL445430.2, TMEM170B, ADTRP, LOC100130357, ENSG00000145979, ENSG00000289257, RNF182, ENSG00000285639, FAM8A1, ENSG00000286885, TPMT, KDM1B, RNF144B, RPL5P20,
ENSG00000289981, AL031767.1, AL031767.2, SOX4, AL512380.2, DCDC2, MRS2, ALDH5A1, GMNN, AL133268.2, H3C1, H2AC4, ENSG00000234816, H2BC3, H3C3, H1-2, H2BC6, H2AC7, H2BC7, ENSG00000282988, H2AC8, H2AC9P, H1-3, H2BC9, H3C8,
BTN2A2, BTN2A3P, BTN2A1, BTN1A1P1, BTN1A1, ABT1, H2BC11, H2AC11, H2BC12, MIR3143, H2AC12, AL009179.3, H2BC13, H2AC13, ENSG00000217862, H2BC15, H2AC15, H1-5, H3C11, H2BC17, H2AC17, ZSCAN16, ZKSCAN8, ZKSCAN4, PGBD1,
SCAND3, LINC00533, TRIM27, HCG15, OR10C1, TRIM15, TRIM26BP, ENSG00000236405, HLA-E, C6orf136, NRM, PSORS1C1, ENSG00000204528, HCG27, AL662844.4, ENSG00000228432, HLA-B, AL671883.3, MICA, ENSG00000288587, HCP5, ENSG00000233902, MICB, NFKBIL1, ATP6V1G2,
ATP6V1G2-DDX39B, LST1, C6orf47, DDAH2, VWA7, LSM2, HSPA1B, ENSG00000289829, C2, EHMT2, WHR1, DXO, PRRT1, PBX2, PSMB8-AS1, PSMB8, HLA-DMA, ENSG00000248993, BRD2, AL645941.1, HLA-DPA1, SLC39A7, RXRB, MIR219A1, PFDN6,
WDR46, MIR6834, RGL2, ENSG00000289100, DAXX, SYNGAP1, ITPR3, MIR3934, UQCC2, RPL7P25, ILRUN, ILRUN-AS1, BLTP3A, TAF11, ANKS1A, TCP11, SCUBE3, PPARD, FANCE, FKBP5, SRPK1, MAPK13, BRPF3, ENSG00000246982, PNPLA1,
KCTD20, PXT1, DINOL, ENSG00000286672, RNF8, ENSG00000204110, MIR4462, MDGA1, GLO1, RN7SL465P, LOC100128655, SAYSD1, KCNK5, FOXP4, FOXP4-AS1, ENSG00000231102, TFEB, TOMM6, TRERF1, PPP2R5D, PPP2R5D-DT, MRPL2, KLC4, PTK7, SRF,
ABCC10, DLK2, XPO5, POLH, AL136131.3, LOC105375070, TMEM63B, HSP90AB1, SLC35B2, RCAN2, ENSG00000164393, PTCHD4, AL353138.1, C6orf141, CYP2AC1P, RHAG, CRISP3, TIAL1P1, MCM3, EFHC1, TMEM14A, FBXO9, LOC128031835, KLHL31, KHDRBS2,
LOC124900229, ENSG00000227706, AL713998.4, ADGRB3, LOC127898563, COL19A1, LMBRD1, FAM135A, FAM135A-AS1, LINC00472, CGAS, SLC17A5, COX7A2, SENP6, RNU6-84P, HTR1B, MEI4, IRAK1BP1, PHIP, AL356776.2, TTK, TENT5A, PGM3, RWDD2A, SNAP91,
CEP162, ENSG00000280232, ENSG00000271793, MDN1, ENSG00000260271, EPHA7, ENSG00000287683, ENSG00000289081, UFL1, ENSG00000233797, KLHL32, FAXC, PNISR, ENSG00000228506, RPS3P5, ENSG00000217120, ENSG00000218173, HACE1, ENSG00000271099, LIN28B-AS1, ENSG00000290011, POPDC3, RTN4IP1, QRSL1, LINC02532,
RPS24P12, RNU6-437P, SNX3, ENSG00000286562, ENSG00000287044, ARMC2, RNY3P11, CCDC162P, CDC40, ENSG00000217041, CDK19, Z99289.2, LAMA4, LINC02518, LINC02541, ENSG00000289925, FRK, ENSG00000234117, TRAPPC3L, CALHM5, RSPH4A, ZUP1, NUS1, ENSG00000289372, TBC1D32,
NKAIN2, RNF217-AS1, TPD52L1, HDDC2, HEY2-AS1, CENPW, MTCL3, ENSG00000255330, ARHGAP18, TMEM200A, AKAP7, MED23, RNU4-18P, VNN1, RPS12, SLC18B1, ENSG00000234567, ENSG00000223586, ENSG00000287413, RNA5SP218, ENSG00000290029, MYB, LOC124901407, AHI1, AHI1-DT,
MTFR2, NHEG1, IFNGR1, TNFAIP3, ENSG00000237499, ARFGEF3, CCDC28A, CCDC28A-AS1, ENSG00000272446, LOC100129844, CITED2, ENSG00000287820, ENSG00000234147, ADGRG6, ENSG00000257065, ENSG00000276680, HYMAI, ENSG00000217612, EPM2A, AL023806.1, ADGB, STXBP5, SAMD5, UST, GINM1,
KATNA1, LATS1, LOC645967, LRP11, RAET1E-AS1, ENSG00000285991, RAET1K, ENSG00000201628, ZBTB2, ESR1, ENSG00000217372, MTRF1L, ENSG00000205625, ARID1B, TMEM242, ENSG00000271040, SNX9, SYNJ2, DYNLT1, SYTL3, EZR-AS1, OSTCP1, LINC02901, WTAP, ACAT2,
SOD2-OT1, IGF2R, SLC22A3, MAP3K4, MAP3K4-AS1, PRKN, PACRG-AS1, Z97205.1, RNU6-730P, AL590302.1, LOC101929297, HNRNPA1P49, MIR1913, ENSG00000231654, RNASET2, AL121935.2, ENSG00000291286, AFDN, ENSG00000223485, THBS2, AL135910.1, WDR27, C6orf120, ENSG00000285733, AL354892.2,
DLL1, ENSG00000288970, SUN1, COX19, AC073957.1, MICALL2, ENSG00000225981, INTS1, TMEM184A, ELFN1, AC074389.3, ENSG00000205971, MAD1L1, EIF3B, LFNG, TTYH3, AC073316.1, AP5Z1, RADIL, AC092171.4, FBXL18, RNU6-218P, AC004895.1, USP42, INTS15,
RPA3, UMAD1, ENSG00000283549, GLCCI1, ENSG00000233108, ICA1, ENSG00000229970, ENSG00000244239, COXFA4, AC007029.1, PHF14, ARL4A, ENSG00000271253, LINC02587, ANKMY2, AC073333.1, AGR2, LINC02889, AC003986.2, POLR1F, MACC1, ITGB8-AS1, RPL23P8, ENSG00000234513, AK3P3,
ENSG00000289109, PALS2, GSDME, AC003093.1, SPMIP4, LINC03007, NFE2L3, HNRNPA2B1, SNX10-AS1, LINC02981, LINC03095, ENSG00000286507, ENSG00000274396, ENSG00000274864, ENSG00000276771, ENSG00000277694, AC004080.4, HOXA9, ENSG00000278020, AC004080.1, TAX1BP1, CPVL, ENSG00000223813, WIPF3, SCRN1,
ZNRF2, LINC01176, GGCT, INMT, INMT-MINDY4, GHRHR, FKBP9, NT5C3A, BBS9, ENSG00000228015, FLJ20712, DPY19L1, ENSG00000287249, TRGJP2, TRGV7, TRGV1, AMPH, VPS41, MPLKIP, SUGCT, COA1, URGCP, URGCP-MRPS24, DDX56, ZMIZ2,
CCM2, AC023669.1, LOC730338, AC004870.4, UPP1, DDC-AS1, SEC61G, SEC61G-DT, EGFR-AS1, VOPP1, MRPS17, CCT6A, PSPH, PHKG1, ENSG00000227910, ENSG00000287588, ZNF736, ZNF680, ENSG00000152926, ERV3-1, VKORC1L1, GUSB, TPST1, LINC00174, LINC03011,
KCTD7, ENSG00000284461, LOC100996437, TMEM248, ENSG00000291153, PMS2P4, SBDSP1, BCL7B, BUD23, DNAJC30, EIF4H, RFC2, CLIP2, ENSG00000287815, CCL26, CCL24, YWHAG, PTPN12, PCLO, SRI, ENSG00000105793, ENSG00000280440, MTERF1, LOC112267986, LRRD1,
CHCHD4P1, FAM133B, RNU6-10P, GNG11, BET1, PON2, SLC25A13, CCZ1P1, ENSG00000284707, LMTK2, BRI3, TRRAP, ARPC1B, ENSG00000228335, ATP5MF, ATP5MF-PTCD1, ZNF789, CYP3A5, TRIM4, LOC105375423, ZKSCAN1, ZSCAN21, ZNF3, TAF6, CNPY4,
MBLAC1, AC073842.2, LAMTOR4, ENSG00000288976, TRAPPC14, STAG3, GPC2, PVRIG, PMS2P1, ENSG00000272752, ENSG00000290682, TSC22D4, NYAP1, LRCH4, FBXO24, PCOLCE-AS1, POP7, EPHB4, SLC12A9, SLC12A9-AS1, SRRT, UFSP1, TRIM56, VGF, COL26A1,
SH2B2, FAM185A, AC105052.5, NFE4, SLC26A5, SRPK2, PUS7, RINT1, CTB-30L5.1, AC004917.1, PRKAR2B, ENSG00000243193, DUS4L, COG5, DUS4L-BCAP29, CBLL1, CBLL1-AS1, LAMB1, ENSG00000279043, ENSG00000226965, LSMEM1, SMIM30, ENSG00000289630, MDFIC, AC092590.1,
CAV2, CAV2-DT, ENSG00000235945, ENSG00000273571, ENSG00000275054, AC002465.2, ANKRD7, KCND2, FEZF1, CADPS2, IQUB, NDUFA5, GPR37, POT1, ENSG00000224897, AC000372.1, ARF5, SND1-IT1, PRRT4, IMPDH1, ENSG00000273270, TSPAN33, ENSG00000286722, STRIP2, NRF1,
AC078846.1, MEST, ENSG00000277269, ENSG00000274500, ENSG00000278055, KLF14, ENSG00000229858, H4P1, RPL31P36, ENSG00000236281, LOC101928782, PLXNA4, CHCHD3, RNU6-92P, AC008154.2, AC083870.1, TMEM140, WDR91, STMP1, TRIM24, LOC124900246, ATP6V0A4, TMEM213, ZC3HAV1L, HIPK2,
KDM7A-DT, RAB19, RNU6-85P, AC005692.2, AC004918.4, TRBV7-3, TRBV12-2, TRBV14, CUL1, ZNF282, ZNF212, LOC155060, ZNF767P, ZNF775-AS1, ENSG00000284048, GIMAP2, NOS3, ABCB8, ENSG00000272661, SMARCD3, AC005486.1, ENSG00000239911, GALNT11, XRCC2, AC099552.5,
LOC105375594, EN2-DT, AC009403.3, RBM33, RBM33-DT, AC009403.2, SHH, NOM1, AC006967.2, DNAJB6, NCAPG2, TDRP, AF067845.5, AF233439.2, FAM66B, LINC02949, MFHAS1, TNKS, PRSS51, C8orf74, SOX7-AS1, FAM167A, LOC729732, ENSG00000284613, LINC00681,
ENSG00000214366, RNU6-397P, ENSG00000289145, SLC7A2, AP006248.6, LOC124900256, HR, HRURF, POLR3D, MIR320A, SLC39A14, PPP3CC, CCAR2, BIN3, RHOBTB2, TNFRSF10A, TNFRSF10A-DT, ENTPD4, ENSG00000253390, NKX3-1, SDAD1P1, AC011726.3, DPYSL2, LOC105379340, TRIM35,
PTK2B, ESCO2, RNU6-1276P, ENSG00000259196, AC108449.2, KIF13B, AC084262.1, MIR3148, LEPROTL1, ENSG00000289334, MBOAT4, DCTN6, DCTN6-DT, GTF2E2, AC124290.2, AC124067.1, AP006545.3, PLPP5, NSD3, AC087623.2, FGFR1, LINC03042, PLEKHA2, HTRA4, AC108863.2,
SNORD38D, AC087518.1, AC009630.2, AC027702.1, IKBKB, IKBKB-DT, POLB, ENSG00000254131, THAP1, ENSG00000286837, RNF170, HOOK3, MIR4469, HGSNAT, ENSG00000290028, CEBPD, ENSG00000287959, ENSG00000279881, ENSG00000253688, ENSG00000233858, ENSG00000286878, ENSG00000253810, AC064807.3, NPBWR1, OPRK1,
TCEA1, RP1, XKR4-AS1, BPNT2, ENSG00000288041, UBXN2B, RNU4-50P, AC087664.1, ENSG00000253879, RAB2A, CHD7, AC022182.1, CLVS1, XRCC6P4, LINC01414, BHLHE22-AS1, LOC105375878, DNAJC5B, RRS1, RRS1-DT, ENSG00000253623, MYBL1, MCMDC2, SLCO5A1, SLCO5A1-AS1,
PRDM14, NCOA2, RPS18P11, MSC-AS1, ENSG00000250979, RNU6-285P, RDH10-AS1, STAU2, LY96, LOC124901966, RN7SL41P, MIR5708, RPS5P5, ZNF704, AC012533.1, ENSG00000290914, IMPA1, SLC10A5, ZFAND1, SNX16, LINC02235, RALYL, AC011773.1, CA2, ENSG00000253549,
RMDN1, GOLGA2P1, MMP16, ENSG00000253553, RIPK2, PARAIL, NBN, TMEM64, LOC124906712, PIP4P2, RPL34P18, VIRMA, VIRMA-DT, ESRP1, PLEKHF2, MTERF3, CPQ, ERICH5, MIR875, RNU6-1092P, PABPC1, AP001330.4, NACA4P, AP002907.1, AC012213.2,
ENSG00000253477, RIMS2, ZFPM2, EMC2, PKHD1L1, EBAG9, EBAG9UORF, ENSG00000248050, MTCO1P47, LINC01609, ENSG00000253434, AC024996.1, LOC105375709, CSMD3, RAD21, RAD21-AS1, MIR3610, EXT1, COLEC10, MIR548AZ, TAF2, AP005717.2, DSCC1, SNTB1, LINC02855,
AC016405.2, ZHX2, TBC1D31, ENSG00000253258, C8orf76, ZHX1, FER1L6-AS1, ENSG00000253227, TYW2, MTSS1, SQLE, SQLE-DT, ENSG00000253111, LOC105375750, LRATD2, MIR1204, MIR1207, ENSG00000254275, ENSG00000253720, ENSG00000254255, OC90, AF228727.1, SLA, NDRG1, ZFAT,
RPL23AP56, AC046195.2, TRAPPC9, ENSG00000280326, ENSG00000280303, PTK2, DENND3-AS1, DENND3, AC025839.1, LOC101928087, ENSG00000289411, JRK, LY6K, THEM6, LNCOC1, SLURP2, LYNX1, LYNX1-SLURP2, GPIHBP1, ZFP41, ENSG00000264668, MAFA, GSDMD, LOC100310756, MROH6,
ENSG00000255050, NAPRT, ENSG00000279605, PYCR3, GFUS, ZNF623, GRINA, ENSG00000204791, GPAA1, CYC1, HGH1, HSF1, BOP1, SLC52A2, CPSF1, AC233992.3, VPS28, ZFTRAF1, AC084125.1, TMEM276-ZFTRAF1, KIFC2, TMEM276, PPP1R16A, RECQL4, LRRC14,
COMMD5, ENSG00000255530, C8orf33, DOCK8, DOCK8-AS1, LOC124902108, AL353151.2, RCL1, INSL4, CD274, ERMP1, UHRF2, AL354707.1, KDM4C, PTPRD, ENSG00000214121, AL161449.2, LINC01235, AL360089.1, ENSG00000288876, NFIB-AS1, ZDHHC21, BNC2, RPS6, ENSG00000231909,
SLC24A2, AL158077.2, GLRX3P1, MLLT3, KLHL9, ENSG00000235108, ENSG00000237691, TUBB8P1, ENSG00000274055, ENSG00000277653, IZUMO3, AL353811.1, CAAP1, IFT74, IFT74-AS1, LINGO2, AL162388.2, RIGI, DNAJA1, B4GALT1, B4GALT1-AS1, CHMP5, BAG1, ENSG00000270542, TRBV24OR9-2,
UBE2R2, UBE2R2-AS1, UBAP1, MYORG, DCTN3, ARID3C, IL11RA, LOC730098, AL162231.2, ENSG00000261215, ENSG00000288583, PIGO, PIGO-AS1, ATOSB, SIT1, TPM2, TMEM8B, HINT2, AL450267.1, PAX5, AL512604.3, EBLN3P, RNU6-677P, FBXO10, DCAF10,
ENSG00000180071, ENSG00000204860, MIR4477A, RNA5SP283, LINC01410, AL512625.3, AL354794.1, TJP2, PTAR1, CFAP95, CFAP95-DT, MAMDC2, MAMDC2-AS1, KLF9, TRPM3, GDA, ENSG00000233933, AL451127.2, ENSG00000224825, ENSG00000270954, ENSG00000203321, OSTF1, VPS13A, VPS13A-AS1, CEP78,
ENSG00000289440, FRMD3, QNG1, RMI1, AL354897.1, ENSG00000213711, NAA35, GOLM1, LOC105376127, NXNL2, CKS2, BX470209.2, AL355607.1, ENSG00000229694, AL158071.4, AUH, NFIL3, HSPE1P22, BICD2, ANKRD19P, LOC101929748, ENSG00000288271, ENSG00000226668, ENSG00000291169, FGD3,
NINJ1, WNK2, MIRLET7A1HG, SLC71A2, FBP1, LOC112268039, AL133477.3, HABP4, PRXL2C, ZNF510, ENSG00000159712, AL590705.1, ENSG00000254483, SUGT1P4-STRA6LP, ENSG00000228957, TRMO, AL499604.1, ANP32B, CORO2A, ENSG00000224001, COL15A1, ENSG00000270412, SEC61B, ALG2, NR4A3,
STX17, ENSG00000255145, PLPPR1, ALDOB, ENSG00000270982, NIPSNAP3A, ABCA1, SLC44A1, FKTN, FKTN-AS1, TMEM38B, ENSG00000289987, CTNNAL1, C9orf152, RPS21P5, ECPAS, PTGR1, LRRC37A5P, SHOC1, BSPRY, HDHD3, ENSG00000227482, PDCD2P1, COL27A1, AKNA,
AL138895.1, WHRN, ATP6V1G1, TRIM32, ASTN2, BRINP1, PSMD5, RAB14, GSN, AL513122.2, GSN-AS1, GGTA1, TTLL11, NDUFA8, MORN5, LHX6, STRBP, MIR7150, OLFML2A, ENSG00000287782, MVB12B, LMX1B, LMX1B-DT, ANGPTL2, ZNF79,
NIBAN2, STXBP1, TTC16, PTRH1, TOR2A, CDK9, MIR3960, MIR2861, FPGS, ST6GALNAC6, ST6GALNAC6-1, DPM2, NAIF1, ENSG00000234771, GLE1, SPTAN1, LOC101929270, ENSG00000234705, PKN3, LRRC8A, KYAT1, PHYHD1, MIGA2, PTPA, AL158151.4,
AL353803.4, PRRX2, PTGES, C9orf78, USP20, AL158207.2, FUBP3, LAMC3, PRRC2B, AL358781.1, CFAP77, LOC105376306, MED22, RPL7A, SARDH, VAV2, WDR5, ENSG00000273249, RXRA, MIR4669, FCN2, PPP1R26, LOC101928525, KCNT1, TMEM250,
LHX3, SNAPC4, C9orf163, NOTCH1, NALT1, MIR4674, SNORA17B, CCDC183-AS1, PHPT1, ENSG00000148362, ABCA2, NPDC1, UAP1L1, SSNA1, ANAPC2, TMEM203, NDOR1, RNF208, RNF224, STPG3-AS1, BX255925.4, BX255925.1, MRPL41, MT-ND1, MT-TL1,
MT-TV, MT-RNR2, MT-CO1, MT-TW, MT-TA, MT-TN, MT-TC, MT-TY, MT-ND5, MT-TH, MT-TS2, MT-TL2, MT-ND6, ENSG00000185960, CRLF2, ENSG00000169093, CD99, PRKX, PUDP, MIR4767, TBL1X, ENSG00000282840, ENSG00000289959, OFD1, TRAPPC2,
GLRA2, PIGA, PIR, CLTRN, ENSG00000285602, ZRSR2, CTPS2, RBBP7, NHS, LOC101928389, CDKL5, PPEF1, PHKA2, ENSG00000286724, PDHA1, SMS, ENSG00000289084, PDK3, POLA1, ARX, RNU1-142P, MIR6134, MAGEB2, ENSG00000276940, TASL,
ENSG00000233928, AL591378.1, LANCL3, DYNLT3, AL121578.3, TSPAN7, AL592164.2, ENSG00000289570, ENSG00000288856, CXorf38, USP9X, DDX3X, CASK, MAOA, NDP-AS1, NDP, FUNDC1, KDM6A, ENSG00000270069, USP11, ZNF41, ENSG00000196741, ENSG00000289890, SYN1, ELK1,
ZNF630, AC244636.3, SUV39H1, AC231533.1, OTUD5, ENSG00000288908, CCDC120, PRAF2, ENSG00000289245, PRICKLE3, USP27X-DT, USP27X, CCNB3, AL158055.1, AC233976.1, MAGED1, GPR173, ENSG00000270497, KANTR, AL591212.1, SMC1A, RIBC1, APEX2, VCF2, MAGEH1,
MIR4536-2, MIR4536-1, USP51, ENSG00000227486, UBQLN2, SPIN2B, AL022157.1, AMER1, AL356317.2, AL034397.2, ENSG00000226820, EDA2R, AR, YIPF6, ENSG00000289038, STARD8, NALF2, DLG3, DLG3-AS1, ENSG00000229324, RHOG2P, OGT, RTL5, PHKA1, XIST,
ENSG00000278039, ENSG00000228492, RLIM, MIR325HG, MAGT1, PGK1, ENSG00000225715, APOOL, KLHL4, SYTL4, TAF7L, TIMM8A, ARMCX6, RNU6-587P, ZMAT1, ENSG00000224632, TCEAL8, ZCCHC18, SLC25A53, NRK, RADX, RNF128, CLDN2, DNAAF6, NUP62CL,
ENSG00000289923, MID2, ENSG00000289870, TMEM164, CRIPTO3, LOC107985651, ENSG00000241743, KLHL13, IL13RA1, STEEP1, NKRF, ENSG00000289864, SOWAHD, RPL39, LOC107985694, UPF3B, RNF113A, NDUFA1, TMEM255A, LAMP2, ENSG00000179101, CHCHD2P1, STAG2, ENSG00000232412, ZDHHC9,
ELF4, ENSG00000225046, ENOX2, STK26, FRMD7, RAP2C-AS1, RTL8B, RTL8C, RTL8A, SMIM10L2B, SLC9A6, FHL1, MAP7D3, ENSG00000225400, AL683813.1, ATP11C, LINC00632, HNRNPCP10, FMR1, FMR1-AS1, ENSG00000274086, AFF2, AC002368.1, IDS, EOLA1,
ENSG00000241489, EOLA1-DT, MTM1, MTMR1, CD99L2, HMGB3, PNMA6F, TREX2, HAUS7, PLXNB3, SRPK3, RENBP, HCFC1-AS1, EMD, RPL10, AC245140.2, DNASE1L1, TAFAZZIN, GDI1, G6PD, IKBKG, DKC1, BRCC3, IL9R, SRY,
TOMM22P2, ENSG00000235857
